Organism: Homo sapiens
Source: ChEA3 tissue library, adipose
Content: genes co-expressed with the factor in samples of this tissue

Co-expressed genes (300):
TMEM135 FASTKD2 ARMC8 TOMM70 GPR180 HSD17B4 BAG5 FBXO28 HSDL2 QRSL1 UHMK1 UBE4A STYX ZNF195 ZNF17 ATR CACUL1 TCAIM GFM1 RHOT1 DIXDC1 NNT LRBA RANBP6 AASDH
ATL2 VEZT PDE3B USO1 MANEA OPA1 ARFGEF2 PTCD3 INTS2 POT1 GTF3C3 APPBP2 TMED5 PRXL2A ZHX1 MRPL50 ZNF776 FERRY3 HELQ SLC7A6 HADHA GUF1 HEATR5B LMBRD2 TMT1A
ATE1 KLHL20 HLTF IBTK LEMD3 TXLNG ETFDH TRMT10C ABCD3 GRPEL2 SKIC3 ZYG11B NCOA4 TFAM HBS1L ACSL5 UTP15 DMXL1 ATMIN WDR3 UBR3 LZIC DCTN4 ZNF260 XPO4
RRN3 PPP4R2 FASTKD1 AFG3L2 MTIF2 CCNH FAM114A2 GBE1 ACOX1 KYAT3 RBAK GATC TIGD7 COX15 ACER3 CLMN GFPT1 SLC19A2 PNPLA8 POLR2B USP47 PIK3CA MRPL19 ZNF436 FBXO8
OMA1 ERCC8 LRPPRC NUP133 TRAPPC13 MRPL30 ZNF252P ARL6IP1 SELENOI SMU1 GPAM CCNT1 ZNF181 SLC39A9 LNPK GTPBP10 CMTR2 SLC25A46 NDUFS1 DNAJC24 C19orf12 MIB1 OSBPL11 SHLD2 CUL5
CASP7 ACSL1 RBMXL1 SLC30A6 HADHB FAM47E-STBD1 RPRD1A USP38 FAM199X PRMT9 RMND1 PRORP STK26 ECPAS VPS50 PDHX AKAP10 AGK ARB2A NBN TRIM24 DOCK11 TGS1 PREPL STOM
TRIM23 PDIK1L THAP9 ZNF106 ZFP28 GPATCH11 KIF21A LONP2 RAP2A ITCH TTC21B HCFC2 ABHD10 USP25 ATG4A TMLHE OSGEPL1 IARS2 ZBTB11 EHBP1 ATP11B ACAP2 ZNF35 MRPL35 FZD4
ZNF45 SLC30A9 CLCA2 TATDN3 SLC35A5 TRHDE NDUFAF7 CHCHD3 STRN3 PRELID3B GNPAT PDCD6IP PLAAT5 NECAP1 GCFC2 E2F6 STAU2 CCDC126 LYRM7 PTPN4 FAR2 SYDE2 GEMIN2 C2orf69 MYNN
PEX19 MTFR1 ZNF138 MIER3 TMX2P1 KPNA1 UNC13B MOSPD2 STK39 ZMYM5 AGPS TRAPPC11 UQCRC2 USP33 PTAR1 CHCHD7 PDSS2 MTMR10 INTS4 PLEKHA8P1 HACL1 LTN1 TUBGCP5 STEEP1 MPHOSPH9
LYPLA1 TARS3 FPGT RP11-777F6.3 TAF2 NUP88 ZNF75D CEPT1 IDH1 ZNF491 RAB33B RRM2B SPRTN ANO6 ZNF227 NAA25 TM7SF3 POLR1E VPS45 SLC25A13 CYP2R1 TMEM131L PMS2 ASH2L SLC67A2
CDC40 ARHGAP12 HAVCR1 ATP6V1C1 ZNF879 RAP1GDS1 MICU2 ANKRD13C ZNF485 FASTKD3 HECTD1 SNX16 PPM1D NAA30 RBBP9 FEM1C ZRANB3 UPRT GIN1 MTREX TEFM ZNF770 LYPLAL1 MRPS30 ACAD11
EPHA3 HAUS2 ACER2 KLHL12 ABCA1 PTCD2 ATF2 TMEM167A KIAA1586 RSL1D1 ATP6V1A WASHC4 ZNF502 SLC9A6 UBQLN1 RNF170 SLC66A1LP AFG1L KLB ZNF613 DHX29 NKIRAS1 RP11-557J10.3 DCAF17 SEPSECS

Transcription factor: ZNF189 (zinc finger protein 189)
